microRNA set: Signal Transduction of S1P Receptor
Species: Homo sapiens
Database: miEAA, miRPathDB WikiPathways mature

microRNAs (15):
- hsa-miR-4689
- hsa-miR-451a
- hsa-miR-196b-5p
- hsa-miR-143-3p
- hsa-miR-184
- hsa-miR-19a-3p
- hsa-miR-3927-5p
- hsa-miR-138-5p
- hsa-miR-378a-3p
- hsa-miR-494-3p
- hsa-miR-126-3p
- hsa-miR-708-5p
- hsa-miR-550a-3p
- hsa-miR-9-3p
- hsa-miR-2054
